Organism: Schizosaccharomyces pombe
Source: PomBase single-locus phenotype annotations

Genes whose perturbation gives this phenotype (1):
- zhf1 (ER zinc importer, CDF family, Zhf1): zhf1delta (deletion, Western blot assay) PMID:18637840

Further genes annotated to more specific terms (2):
loz1 pho8

Phenotype: altered protein level during cellular response to zinc ion
A cell phenotype observed in the vegetative growth phase of the life cycle in which the amount of protein measured in a cell differs from normal during a cellular response to zinc ions. Total protein or a specific protein may be affected.
Identifier: FYPO:0001550
Synonyms: abnormal protein level during cellular response to zinc ion; altered cellular protein level during cellular response to zinc ion during vegetative growth; altered protein level during cellular response to zinc
Parent terms: is a altered protein level during vegetative growth
Child terms with annotated genes: altered protein level during stress response to zinc ion (2)
